25-hydroxycholecalciferol-23-hydroxylase activity
Homo sapiens, Gene Ontology annotations

Catalysis of the reaction: calcidiol + 2 H+ + O2 + 2 reduced [adrenodoxin] = (23S)-23,25-dihydroxycalciol + H2O + 2 oxidized [adrenodoxin].

Identifier: GO:0062180
Parent terms: is a vitamin D 23-hydroxylase activity
Aspect: molecular function
Evidence codes: IDA direct assay; IEA electronic annotation

Genes annotated directly (1):
- CYP24A1 (cytochrome P450 family 24 subfamily A member 1): enables, IDA PMID:11012668; IDA PMID:24893882; IDA PMID:8679605; IEA
